Organism: Homo sapiens
Source: ChEA3 tissue library, retina
Content: genes co-expressed with the factor in samples of this tissue

Co-expressed genes (300):
TMEM43, MSANTD3, ANO6, ZNF217, HDAC7, NDE1, AJUBA, TCF3, TNFRSF10B, PROCR, GANAB, CPNE1, TMEM87B, SNX7, TMPRSS9, KIF7, RRAS2, KRT18, PPP1R18, DSG2, ZFP36L1, RCC1, MPZL1, CYFIP1, IGF2R,
RAI14, TMEM63A, SLFN5, MAVS, VMP1, PPARG, PLP2, RNPEP, ADCY6, ESYT1, HMGN4, MAP7D3, TBC1D2, TRIM14, PLD2, TRIM25, REXO2, PRKCI, MYC, GSDME, TEP1, BTN2A3P, CTTN, TPCN1, ERGIC1,
VAV2, BTN2A1, ZDHHC7, WASF2, MAFG, TOR1B, MGAT4B, PXDC1, S100A6, TGOLN2, NSUN2, TEAD1, SLC39A1, GART, PGGHG, TRIM5, CTB-75G16.1, MCTS2, BCAR3, CDC42SE1, PPP1R15A, SNX9, CPOX, EXT1, TUFT1,
CPNE2, AC093616.4, VPS4B, BCL10, EPHA2, NECAP2, BAX, GMIP, RPE, FBXO46, PAWR, ATP8B2, LRRFIP1, COLGALT1, IER5L, BTG3, MYL12A, ID1, CAPZA1, PA2G4, ELK3, GJC1, THOC6, PRRG1, RGL3,
DENND3, GOLPH3, QPCTL, ARHGAP27, TPD52L2, NAA50, ASAP1, AMMECR1L, FTSJ3, TBC1D20, S100A11, EDEM1, TMEM44, CC2D1B, ACTR3, LOXL2, AC108463.2, PABPC4, ALS2CL, TSR1, CLINT1, ACOT9, CSNK2A2, LTBP4, RCN1,
CTC-281F24.5, RAP2B, ARHGEF10, SERPINB8, FKBP1A, LRRC42, SMAD3, RAB13, FDXR, EPHB4, CHRAC1, AK2, UTP14A, MYO19, KRT87P, TRIM11, PPP4R1L, POFUT1, SUCLG2, PABPC1L, SHC1, CEBPB, S100A3, WASHC5, GALNS,
JPT2, ITGB1P1, ARRDC2, BBC3, ESYT2, SLC1A5, CDV3, RBCK1, OSMR, SLC25A43, IKBIP, ZC3HAV1, ELK1, UTP4, ELL2, IL27RA, UHMK1, PLIN3, GAPDHS, DDX27, SPDL1, WDR55, PGPEP1, ITGA3, OXSR1,
NIP7, CLCF1, PDCD6, FKBP11, RHBDF2, CLIC1, CDCA7L, TRIO, WASHC4, SLC8B1, FBXL12, SYPL1, FBLIM1, TMEM123, STT3A, SACK1G, VAT1, MTMR11, HROB, PARP4, ARHGAP17, SLC38A2, ATIC, NOD1, VSIG10,
UBE2Z, P4HA2, KIF1C, CDC25B, PTPN12, LAMP1, CARHSP1, AP1M2, PAQR7, SIRT7, ELF1, PABPC1, COL7A1, FLNA, STK38, PTBP1, DCBLD2, DHX33, ARPC5, MCTP1, HDAC1, SNAPC1, NUTF2, PADI1, ARHGEF1,
SIN3B, GNA12, RP11-686D22.7, PCBP2P1, NIBAN2, PLK2, MTHFD1, SPTLC1, ABCC3, TNFRSF10A, PRAG1, TSSK5P, TEAD4, LIF, CTD-3199J23.6, ASLP1, SLC35D2, PFN1, MED10, MICAL2, GCN1, ROR1, CDK4, PRPS2, MET,
C3orf52, ITPRIPL2, RFWD3, EIF3I, RGS19, BCL2L12, KIRREL1, MICB, MID1IP1, PHLDB2, ZNF552, SNX5, ANXA1, UBE2V1, KIAA0930, ACTG1P3, EIF2S2, UBE2I, SLC16A13, EPOR, TWF2, FHL3, ADAM10, ITPA, KPNB1,
MTHFD1L, ELF4, CENPN, PDIA4, FTSJ1, CCDC137, TMED6, TMEM65, SIPA1, HDGF, PHF13, CDSN, LATS2, RP11-33O4.2, MYO1C, CDKN1A, SLC38A7, ARHGEF28, LCAT, CELSR1, TRIM21, MAPK12, SLC25A37, DOCK1, LRP5L

Transcription factor: TGIF1 (TGFB induced factor homeobox 1)
